Organism: Homo sapiens
Source: Enrichr library Rummagene signatures
Set type: gene sets mined from supplementary tables of open-access papers
Resource: https://rummagene.com/

Labelled down (190):
ABAT, ACADL, ACTA2, ADAMTSL1, ADGRG2, ADGRG5, ADORA3, ADRA2A, ADRA2C, AK5, AKAP7, AKR7A2, AKR7A3, AKR7L, ANKRD1, ANKRD23, ANPEP, ANXA9, APCDD1, AQP1, AQP7, AQP7B, AQP7P3, AQP8, ARRDC4,
ASB16, ASB9, ASCL2, BAAT, C6, CACNG4, CASR, CCDC3, CCN2, CD163, CD180, CD300LB, CD5, CD6, CDCA7L, CDKL2, CFAP107, CFC1, CFC1B, CHODL, CLDN6, CNTN4, COL26A1, CPA4, CRH,
CSF1R, CYS1, DACT2, DBP, EDN3, EIF4E1B, ELFN2, ENHO, EPHA3, EPHA4, ERP27, F13A1, FABP4, FAM135B, FAM171A2, FGF1, FGF19, FGL2, FHL5, FOXS1, G6PC2, GABRP, GATM, GGT6, GIMAP6,
GJA3, GP2, GPSM1, GSTA1, GSTA2, GSTA3, GSTA5, HAVCR2, HCN4, HEXIM2, HMGCS2, HTR3A, IGSF21, IL17RE, IQSEC3, IRAG1, ITGB4, ITGB7, KCNF1, KCNJ15, KCNK16, KHK, KLHL13, KRT5, KY,
LDLRAD1, LEFTY1, LGI2, LGI3, LRRC10B, LRRC2, LRRC20, LSP1, MAB21L4, MAFA, MAFB, MAP2K6, MAT1A, MEP1B, MMP11, MMP28, MS4A6A, MS4A6E, MSR1, NAGS, NKX2-3, NPTX2, NR0B2, NSG2, NTHL1,
NXPH3, OLFML2A, OTOGL, OXGR1, PCK1, PDE10A, PDLIM2, PDZK1, PDZK1P1, PLCE1, PLPPR4, PLPPR5, PNLIPRP2, POU6F2, PPP1R14A, PRSS1, PRSS2, PRSS3, PRSS3P2, PTF1A, PTGDR2, PYROXD2, RAB3A, RASGRF1, REEP6,
RHBDL1, RNASE6, ROBO2, RXRG, SARDH, SCRT1, SERTM1, SFRP5, SGSM1, SHISAL2B, SLC14A1, SLC22A3, SLC25A34, SLC37A2, SLC6A19, SLC6A4, SLC8A1, SLCO2A1, SMAD9, SPTSSB, STK32B, SYNDIG1L, SYT16, TCEA3, TGFB3,
THBS1, TMCC3, TMEM130, TMEM236, TOGARAM2, TRIM46, TTYH1, UPB1, USP18, USP41P, VIL1, WFS1, WNT16, ZFAT, ZPLD1

Gene list: PMC6857727-Table 6.xlsx-Intersection Of All Down genes-Gene Names
Study: PMC6857727
